Carcinogenesis (part 2 of 2)
Homo sapiens, Harmonizome dataset DisGeNET Gene-Phenotype Associations

Link: https://www.disgenet.org/browser/0/1/0/C0596263
Set type: phenotype
Association: gene-phenotype associations curated from genetic association studies
Measurement: genetic association by data aggregation from genome-wide association and other genetic association studies

Genes, continued:
FGF4, CXCL11, GOLM1, CD164, CABLES1, HNF1B, KRTAP1-1, RIPK2, GLP1R, DDX21, ESRP2, HRK, ANAPC1, MYO1D, AKNA, ISOC1, ASCC1, CSNK1A1, MT1B, PRKD1, IL17B, POSTN, U2AF2, ELAC2, BTG3,
SLC39A5, GSR, PSME3, SSTR4, USP21, PAQR4, IFI16, KHK, HSPA9, UCP2, EYA4, IRS4, PTPN4, EFNA3, TERF1, TIA1, GEMIN2, PDLIM2, VAV1, SUZ12, STK33, HOXA1, METTL16, PER2, DCTN4,
HMGCR, NR2F2, DDX17, RARRES1, MUL1, BTN3A2, SPAAR, MET, CD151, SUSD2, SLC16A4, LIPB, KRAS, SEL1L, IRAK2, CTR9, UBL4A, TMEM207, DPT, ABCD1, SUMF1, CASP14, SRRM2, NOP56, CTDSPL,
HIF3A, MKKS, NOC2L, SENP2, GALNT7, FBXO32, TC2N, IRX1, SGK3, CTBP1, CD2BP2, PRKCB, KAT7, SETD1A, HSF1, GLDC, TP53INP1, TRIM71, SNRPB, NCOA5, NRBP2, DEFB1, HGD, CEACAM3, ABCB6,
ELF4, GNMT, IL18BP, FOXR2, NR3C2, MAPK8, BRI3BP, CXXC4, ITGA4, SH3PXD2B, TM4SF1, ST13, PIGX, MISP, CYP1B1, CSGALNACT1, ASPSCR1, HIPK2, ATP2C2, NKX2-1, ANP32E, TMPRSS2, GTF2H4, CDH5, UTP14A,
SERTAD3, CTCFL, HFE, CD63, GINS2, ATRAID, STON2, RNF11, H4C2, BMAL1, LTO1, USP47, NR5A1, MSI2, SPRN, KLF8, CEP131, GABPA, IL13RA2, TRIM69, TINCR, HOXA5, MBD1, TFAP2C, SLC7A2,
NISCH, ABRAXAS2, MCM4, MCFD2, TRIM7, PRDM2, PRB2, HDAC8, TMPRSS11D, SLC16A1, CILK1, RAB1A, BHLHE41, ADRB2, NMUR1, HSP90B1, DUOX2, RPS20, IMMP1L, DAP, MRC1, FBXO8, SCGB2A1, RHAG, PFKFB3,
RNF20, MUC15, NSUN5, MARVELD1, ATF3, SPECC1, SGK1, SPINK6, SALL1, TCF7L2, SOAT1, NRAS, GNA13, KPNA2, CA11, NEU3, GPR107, GORASP1, CENPH, ELF5, SLC25A3, NOD1, ZBED1, MIB1, HUS1,
GINS1, CLDN10, METTL3, SPOP, SIAH1, SEMA3F, DHCR24, PPP1R15A, GGT1, KRT19, TMEM127, GSTM2, JDP2, MME, ABL1, PHF2, LIMK1, RBX1, POLE4, GFRA2, MAN1C1, C20orf204, WNT3, PLAGL1, AFF4,
SMYD2, ENDOU, TFF1, F11R, VLDLR, TP53BP2, SLC26A4, SENP1, TUBA3C, XRCC6, PLCD4, INO80, IST1, ARID5B, HRC, HPSE, PLET1, RAPGEF1, BNC2, DACT3, PFN2, TCF4, IL4I1, DKK1, EHMT1,
MKNK2, SLC35A1, F2, ANP32A, MSH6, GNA11, UNC5B, FOXK2, PFDN5, KIF20B, PDCD7, CLDN2, CNR2, NLRP1, ASTN2, IFI6, TNFRSF11A, VPS51, PIM2, RAB18, HELQ, IMPDH2, PEG3, PIK3R1, SGMS2,
RBBP7, DERL2, TYW2, FSD1L, VCAM1, FCGRT, TRPS1, TRIM65, GPR65, EEF1A2, TBX21, APP, POT1, GSTO1, OPN1LW, HMGA2, RAB3GAP1, LIMCH1, CPNE1, GTPBP4, DEFB4A, HOXA10, ACVR1, MMP9, CERS6,
PTBP1, UBE2T, TEAD4, ME3, SEMA3C, GPT, TOX4, RPS6KB2, ATAD2, TNFSF4, PSMC3IP, CASP2, MSH2, ANXA6, P4HTM, CNNM3, RNH1, IRAK3, PDK1, KLF15, TYRP1, P2RX5, ZFP82, STIP1, LGALS7,
PON2, INPPL1, TRPV1, NFATC1, ARHGAP4, FOXF1, SELP, CMKLR1, FGF17, SIK1, DDX10, HLA-DQA1, EED, H2AZ1, DDX19B, CCL15, NHERF2, SMARCA5, FBLN2, CXCL5, PRTFDC1, RAB27A, CRHBP, AIMP1, FSHR,
SKAP2, FBXO2, C3AR1, MT1F, FOXN4, SLC7A1, SLCO4A1, YBX1, MAOA, CHCHD2, PBK, POTEE, ZACN, IL3, VIM, PSAP, KDM4B, ABCB4, ENO2, DNAJB6, TRRAP, HCN2, OCA2, SLPI, UBAP1,
CSE1L, DDX18, SLC7A7, CRIPTO3, PMP22, PKD1, PRKAB1, CRMP1, DOCK4, SCIN, STOML2, DNMT1, HHLA2, ASH1L, COL6A1, ZNF395, PPIL3, CYP4F3, CRYL1, CEACAM4, PLK1, DACH2, GSTM1, MAD2L2, DLL4,
MEST, MACROH2A1, PROCR, LDLRAD4, CNN3, IL6ST, TLX1, ISG20, LDOC1, ACVRL1, THOC2, PGC, MC2R, KDM1A, TNFRSF11B, APC2, CCNH, CAMK2N1, CRX, PRSS23, TRIB2, NMI, COL4A2, DSCC1, SP6,
XAF1, CCN3, DORIP1, RPL10, RALBP1, KLK5, GSTO2, ALOX15B, WNT10B, HAND1, TWIST1, PPP1R12A, RNF19A, MTA1, FABP5, CSMD1, EIF2S2, ARHGEF5, PSD, RAP1A, SMARCB1, SEPHS1, MTHFR, CCNE1, ARHGEF11,
IPO13, SOCS5, MADCAM1, HLTF, TBX1, PHF14, ADH5, TMEM132D, PXN, APOA4, CBX5, ACOD1, DAB1, BASP1, RPS27, ING2, PADI4, PRMT6, EGR3, CKB, LTBR, SCARA5, TNFAIP2, FOXJ1, PLK3,
SLC6A2, ASPN, INTS2, NR1H2, PLSCR1, FGFRL1, NTPCR, LGR5, EFNB2, ATP2A3, STAT3, TRAF7, ANXA4, COL11A2, RPE65, NRARP, CCL2, PARP14, XK, BCCIP, HS3ST2, MSN, LYPD3, BAIAP3, GALNT14,
SKA2, CYP2F1, PLA2G2A, SEC62, MDGA2, H1-0, HSPA14, TBC1D16, SIVA1, ENTREP3, NOTCH3, ARAF, DCBLD2, HMGB2, HBP1, TREM2, ECM1, CACUL1, H4C14, MRTFB, CHERP, ULK1, RASEF, WRAP53, LRP6,
NQO2, SPANXA1, SCUBE3, P2RX4, IFNK, PKN1, SLIT3, H4C16, HCRTR1, DEFB4B, PTGER3, ACSL4, DAZAP2, DAXX, RUVBL1, COPS8, CAPN6, MAGEC2, TAL1, DLC1, RAC2, MMP8, MT1H, TMPRSS4, NCAM1,
HSPG2, JUN, MMP14, MSX1, MAP2K4, RAB35, MAP1LC3B, CNTN2, CDK19, APOM, PDX1, G3BP1, OGT, COL5A2, CDHR5, HHAT, MICA, KHDRBS1, BBC3, CD99, KRT13, NOP53, FTO, ORC1, TRPA1,
FZD10, CLSPN, PAQR3, SSTR1, NDRG1, GPR42, BUB1B, ABO, ZNRD2, PCK2, ADAMTS8, CASP8AP2, ZNF322, ABL2, TFG, PPM1L, PDGFC, USF1, TRIM33, HLX, GNAQ, RSU1, RPL36A, DIS3L2, CD163,
CDC7, CNMD, EPAS1, CIDEB, ACAT1, FOXN1, NUDT1, CDC42, CHP1, CDK4, GLIS1, STC1, MCM9, ADIPOQ, CCR6, ANLN, IL26, NCK1, MEF2D, DHX15, MELK, IL17D, PIP, FOXP2, SNAPC1,
PPL, MAML2, BDNF, ANXA2, PHF1, SCRIB, ANKS1A, EPCAM, HS6ST3, RTEL1, CRYAB, TOP2A, TAF1L, KLF17, AEBP1, THSD1, ALDH7A1, CLCA4, GOLPH3, LDHA, AXIN1, ZNF703, ADGRE2, DUSP16, PRND,
THEM4, MTLN, BRD3, GPC1, NUF2, NKD1, SPTBN1, TACSTD2, HAS2, FSD1, FILIP1L, PBOV1, NELFE, STAP2, RPH3A, MMP2, TFAP4, RASGRF1, PPM1A, PHF19, IL11, VIP, HNRNPK, RGN, ODC1,
SUOX, CYP2A7, RGS2, NTN1, LCN8, FBXO22, MYO1B, PI3, IMPACT, USP17L30, SORT1, GDF15, LY6E, TSG101, PRRX2, RDM1, SATB2, NPY, SIAH2, HBEGF, FOXO6, FRS2, TEF, KATNB1, IL2,
LAMTOR1, GBX2, PPIG, AFF3, TLN1, ADGRF5, EPHA1, PLAGL2, DEFA6, TMEM170B, PANX3, RHOA, NCOA4, SHQ1, ERAP1, SRA1, TFCP2L1, KLF13, PIK3C3, MED19, S100A2, SS18, LOC102724560, PUF60, RAB40C,
MYBL1, CCL4L1, SPAG6, TRIT1, APOBEC3G, TSHR, VTCN1, EIF4A1, OLFM4, UBE2B, USP1, TSHZ1, HPRT1, ANXA7, TSPY3, TNFRSF6B, NFE2, IL1A, ITCH, GALNT6, DSC3, NPHP3, ENTPD5, MUC20, MXD1,
ESRRB, TLR7, QKI, TCL1A, PKMYT1, TAP2, APH1A, OTX1, KLF9, ANKLE1, MUC5AC, MAGI2, RIOX1, CEBPB, SOS2, BCL2, PPP2R2D, CDSN, BARD1, ATP6V1C1, MC1R, RHBG, EIF3A, HTRA4, EPS15,
RPL30, HNRNPA2B1, TMEM14A, LRRFIP1, RAD51D, AFP, DNAJC10, TIMELESS, DOC2B, PITX1, TLR9, IL22, FKBP10, RAB11A, ARID1B, CCL4L2, THBD, LPCAT3, NPPB, SHANK2, SFRP1, DPYSL5, DAB2, KANK2, GJB1,
RPLP1, IFITM1, STK24, SEPTIN6, FGF23, ABCE1, IL37, PPP1R8, CFB, LIN28A, YBX3, MAP3K10, SLC1A5, DNASE1, ITIH3, TM4SF5, GGNBP2, PIGF, MAP3K11, RAD23B, CDC25A, BRMS1L, DLG1, ISCU, CNGB1,
DLL3, CRYZ, LRIT1, TUBGCP3, ENPEP, SULT2A1, EIF3E, GRM1, SPOCD1, FN3K, RCAN1, TMPRSS11A, PDCD10, TUBA8, MYCT1, SRF, VPS50, TXNRD2, AMH, THOP1, NDUFA13, NEK8, GSDMB, NXT1, RNASE3,
PARP1, SPART, ZBP1, PRDM16, WWC3, ARHGDIB, MED17, TBL1XR1, RAMAC, STRAP, TRAF1, RNF168, ERCC4, USP13, NELFB, TLR1, PLRG1, RTKN, YES1, CAVIN1, CUL2, MGMT, UGT2A1, FSIP1, CDCA8,
ERCC1, RPL5, PPP2CA, SATB1, NME1-NME2, NFATC2, TRIM72, NDUFAF2, ETS2, MAT2A, CEBPD, DCUN1D5, PRSS1, EGF, HIP1, RETREG1, CCKBR, NT5E, IRF6, GRHL2, TNKS, POTEF, NUTM2B, GATA6, USP3,
PELP1, KLK8, PHF6, SQSTM1, B3GNT5, PARP2, PAFAH1B3, NFIL3, RAB2A, DLG5, KDM8, WWP2, CFLAR, CTHRC1, TNFRSF19, POLI, EPB41L3, PTPN12, CTLA4, CRP, BCHE, NEDD8, NWD1, CFHR3, CYSLTR2,
ASCL1, H3-3B, ACKR3, TBC1D8, L1CAM, FGF20, STAT5B, UBE4B, OSCAR, CSK, PTHLH, WDR76, RBP1, CBLC, MBTPS1, FZR1, RASSF6, H4C8, DAG1, ARSF, ZNF692, USP27X, HOXB7, NLRX1, LPIN1,
CXCR6, EMC2, ZNF197, MYO18B, KRT20, LRATD2, NAIF1, RACK1, CARD8, MEFV, RRM1, CDK14, C4orf46, ERCC6, EIF3B, MOK, CD28, CAMTA1, GSTT1, WDR77, GGTLC1, TYR, MT-CYB, RBM4, TNXB,
CCHCR1, MBTD1, PRKCH, NR5A2, MKI67, SARDH, CIZ1, CXCL6, MTSS1, CYP3A43, PPP2R2C, B4GALT3, UBE2I, USP19, FBXO10, MALT1, DHPS, C18orf54, LARS1, CPZ, ETV1, U2SURP, ZFYVE9, TRPV4, KIF2A,
AGFG1, TLE1, SLC35F6, ZBTB24, RASSF1, TOP2B, GLIS2, KLK11, ID1, HLA-G, KATNAL2, SAA2, POU5F1, LAMA4, DNAJC27, BAX, NUP214, RCHY1, OSMR, PTPRB, LMNA, CLCN4, FAF1, FABP3, LRP1B,
PAPPA, TRAT1, SLC14A1, NSD1, PPID, DAPK3, SMAD9, DACT2, AGFG2, TCF12, HMGN5, RTL1, WWTR1, UHRF1, CDCA7, ZNF436, GJA1, CDH17, ROS1, CREB1, KDM4C, MMP13, PREX1, GREB1, SCAF11,
TAF15, REN, USP25, BNIP3, SKP1, MORN4, TPM3, TMEM200A, GNAS, TNC, RPA2, RAP1GAP, NAGLU, LHX6, P2RX2, NMU, CXCL2, ACRBP, GCA, MNT, ITSN1, IDUA, NRK, TMBIM6, PRR11,
DDX41, MZF1, ACSL5, SPINK1, CXCL17, CTU1, SMUG1, CDH8, MT1A, HNRNPD, PCBD1, EMILIN1, CAMKK2, CLSTN2, FBXW7, CBLL2, CCR2, RBM39, IGF1R, BTG1, PALD1, RBM45, EFNA5, AGBL2, TMEM8B,
FABP4, GJB5, FBN1, AFDN, HMGB1, MTAP, HUNK, PTGS1, IFI27, EPHA3, HACD4, BRF2, INSR, STK39, CXCL8, BRS3, ANXA10, BAG1, IGFBP5, SEPTIN7, PDHX, RECQL4, E2F1, HEPACAM, PLXNA1,
METTL13, DDX3X, HSPBP1, RNF43, RALB, RCN2, KMT2C, IL10, ENG, DLX6, EBF1, ACVR1C, SOX30, ANPEP, NFKB1, VEGFC, ATG3, ESRRA, EPO, DDX4, ITGB6, C1QBP, ASAP2, MDK, TFAM,
NEK6, AXIN2, SMC4, EIF5A2, CBX7, GADD45A, ANK1, CCR5, BRINP1, GPR55, DPEP1, MVP, NEK7, PTGES3, CTDSP1, CDCA2, SCO2, DDX5, RPS6KA1, GLIPR1, TFE3, SEPTIN4, TTF1, PEG10, VCP,
SFRP2, TTLL12, RMC1, SGSM3, LRRC3B, EIF4E, BEX2, SCPEP1, AKIP1, IP6K1, TAF1C, USP49, REG3A, RABL3, FZD5, TSPAN8, NOS2, EGR1, CDK6, GTF2E2, RUFY3, EIF2AK2, ALOX5, CCND3, DMRT1,
MFAP1, PLXNC1, HNRNPH1, EPHB1, YEATS2, GNA12, MITF, GPX3, CDC73, CBY1, BAG3, PRKAA2, GPA33, IPO7, SPAG1, LPXN, NEIL2, ENAH, SHC1, PTP4A1, TESC, PATZ1, CA9, SEPTIN1, ANKRD40CL,
H3C1, GTF2H2, CEACAM1, GGTLC3, MSMB, PLXNB1, CUL5, OSCP1, AGT, TPR, FKBP8, B4GALNT1, PRAP1, TFF3, HSPA1B, FUT8, CAPN1, ANP32B, ACSS1, EPHA8, SNX1, GNL1, MYC, PCBP4, PPP1R2C,
PRAF2, NTSR1, EPHX1, CALB2, ENKUR, EPHB3, MED27, PRSS50, PHPT1, CLU, LVRN, GPC4, MRPL3, TNFRSF10C, PANX1, ARL11, PPP1R12C, IMMT, PFKM, NLRP12, CRLF2, CX3CR1, SH3PXD2A, DNA2, CLDN7,
MASTL, SLC25A4, TGFBR3, LTBP4, SIX4, LMX1A, PBRM1, GAL, GNRHR, PEBP1, COPB2, MAML3, ME1, SRGN, GIPC3, GKN1, RAB25, SRY, FXYD5, CTNND2, SUV39H2, NAF1, XRCC2, RHOBTB1, ARMC12,
ZNF367, C2orf68, PRKAR2B, H3C12, MIP, SULT1E1, MST1, IRF3, DNAJC2, H4C15, SOX17, CARD6, CBL, PGAM5, CDH18, MAGEH1, ZNF667, DKK2, WFDC5, RBM8A, IDE, BST2, ARPC1B, ATP5F1E, IRF2BP2,
PRKCA, LYAR, CLIC4, PARPBP, ERCC6L, SMPX, TRAPPC4, CRKL, C1QL1, KRT8, S100B, MYT1L, RTN1, RHOV, APOE, E2F2, VPS37A, LOC102724428, OBP2A, CASP10, NTS, HEPN1, PIK3CD, DDB2, EPHB4,
AANAT, IMP3, CXCR2, RHOC, GDF1, PBLD, ID2, SLC67A1, BCOR, NANOGP8, KIFC1, NFE2L3, CSAD, NLK, DLG2, TPTEP2-CSNK1E, FES, BPIFA1, ERF, NXF1, IL38, RPA1, CYP2S1, EHMT2, AKT1,
FOXL2, RGS17, SLC6A5, RNF181, UBQLN1, BCL2L11, APOA1, CALCA, SPINK7, IRAK1, USP28, PDCD1, FOXA2, MYOD1, MYBL2, METAP2, CD81, MAGT1, TRIM66, KBTBD11, DNAJA4, KISS1, SLC3A2, WDR11, TUT4,
ITGA2, OAZ1, CIB1, MCTS1, DYRK1A, ZBTB7A, UMPS, FADD, TICAM2, CYP2J2, DAAM2, TGM3, TFPI, CCL11, GALNT4, SIRT4, FAM50B, TIAM1, MXI1, MECP2, SIGLEC7, UFC1, HES5, BMS1, LRRC4,
RIBC2, FBXO31, PIP4K2B, ZNF398, CYFIP2, EDNRB, SPRY1, H3C7, NFKB2, PSMD10, DSG3, OXCT1, GPBAR1, CD36, GLIPR2, H3C2, MMP20, APOBEC2, CLDN11, AKTIP, CASTOR2, FGFR4, FOXD3, MAP3K1, CDC14B,
NRP1, WNT7B, SOCS1, MAD2L1, SOX6, OSM, PTEN, PER1, BIRC5, CD79B, ASAP3, KCTD21, GAST, PLA2G10, NSD2, SGPP1, SCAF1, IL23R, POPDC1, BABAM2, SMARCE1, NRSN2, KHSRP, GATA1, HSP90AA1,
UBE2Q1, IL17F, PRKDC, AKT1S1, LRIG2, PIAS2, TET2, GPR39, AIMP2, POLE, RNASET2, FXR1, RACGAP1, ARF3, IQUB, ATG7, CD38, NUPR1, ADM, BCAT1, POLR2C, IREB2, SYCP1, CYSLTR1, SLC25A6,
DDA1, CDK9, STAT1, TNFRSF9, OCLN, EIF4EBP1, WNT7A, USP17L29, MRC2, GABBR1, SLC16A7, RAN, IGFBP4, PAX2, AHNAK, PHF8, MT2A, FHL1, ATP5F1C, SPINT1, DLEC1, PKD2L1, MEN1, TCF3, ADPRH,
HLA-DRB1, ARHGEF10L, PORCN, SAMD9, HDAC6, SUMO2, TELO2, LIF, VBP1, TFEB, WDR48, ZMYND11, GSTA3, BGN, FGF8, MGST1, AMD1, MARK3, ERRFI1, ASNS, UGCG, RNF126, METTL14, KMT2D, PROK1,
H4C3, SIN3A, PHLPP2, MAN1B1, SAA1, ESPN, HSPE1, LY6K, TYRO3, SLC27A4, RAB11FIP2, TGFB2, NTRK3, XCR1, STYXL1, KRT18, PECAM1, TDRKH, TRPV6, LDHC, THY1, FOXQ1, NUDCD1, MUM1, SIK3,
HSPB1, RIMS1, ADORA2B, MAPK6, B2M, MCAT, TTR, CUL1, LOC105371045, KRT5, FASLG, CCL28, PLAUR, SLBP, HSD17B6, LPAR3, PENK, EGFL6, FOXE1, SRCIN1, YWHAZ, ARR3, G6PC1, DNM2, ITIH4,
CCL22, SGTA, THBS4, DNTTIP2, MAS1, CYP3A7, TRMT6, HCAR3, PYCARD, IRS2, VANGL1, SERPINE1, POLR2F, PTPRCAP, CMTM5, HES1, IFNL3, IKZF1, TLR5, SEM1, STARD13, ZFP57, ATG16L1, TP53BP1, MPRIP,
UBE2C, GPX7, FGFR2, TMEFF2, UGT2B7, BECN1, HDAC5, PNMA1, TCEAL4, ADAMTS5, TEK, SRPK1, EIF3F, EGLN2, NTRK2, CACNA1D, CAPNS1, PLCG1, ZNF223, TOX3, SND1, CSRP1, MDC1, CHD3, SET,
SNAI3, PHRF1, CST1, APOBEC3A, POLD4, TMEM106A, EP400, ZCCHC2, BANP, CEBPA, ZSCAN23, IL1RN, MFGE8, WASF2, DOK1, FLOT2, MAP4K1, MAP3K20, HMGN4, FSCN1, ATG4B, CCK, NUCB2, CLEC11A, S100A10,
TP53, MTA3, CARM1, IL21R, BTAF1, CCNF, DCD, NOB1, PCYT1A, AMOT, HMGB3, CUX1, CTAG1A, SCGB1A1, DCN, MARK4, TNFRSF4, RBBP6, PRKN, FAS, GRP, EBI3, PNN, NDNF, MCC,
TAS2R38, HK2, AMHR2, SIRT3, ATP2B2, TDP2, KLF5, COPS6, DHFR, RMDN2, MST1R, ARMC8, ATF2, RAB1B, WASF3, ERCC5, TSACC, AMBN, SIRT5, SPON1, ALPI, LPP, PEBP4, NACA, MUC2,
ZGPAT, GALNT12, CASP5, XRCC1, NOS3, IL24, GLI2, MAPK9, FOSB, TYMS, INSL3, VIRMA, PINX1, STAG2, TEX19, PAK1, DKK3, CKMT1A, C4BPA, CDC27, HPGDS, NOP14, GHRH, LONP1, ANGPT1,
GLS2, NLRP6, DUSP2, STK26, SPDEF, DUS2, TNFSF11, DDX31, CDK11B, BAD, CCDC6, FLT3, CITED1, ERGIC3, XYLT2, INCENP, MLX, GRPR, TAGLN2, AKR1B10, CCT6A, HOXC5, PRKAR1A, AGTR1, HTN1,
EPHA5, FGD1, PAX1, SLC30A9, SLC26A3, MMP25, MBD3, PDE10A, KLLN, JAK1, PSEN2, CTTN, TBC1D9, CBFA2T3, ZFX, SLC31A1, RPL14, RPS9, FOXC1, AOC1, S100A9, PCDH7, PAPOLA, ENSA, EPOR,
CD34, CERS2, PHC1, MDM4, PPARGC1A, HNRNPDL, GAS1, RAB3IP, PTBP2, NDRG4, IAPP, NUP210, HCRT, NR4A3, CD6, PTF1A, RGPD2, CYC1, ZNF516, S100A12, CKAP4, FBP2, WEE1, GLTP, GTSF1,
CDCA3, CCN6, PRKCE, AGAP2, GSK3B, LIMK2, APRT, HOXD13, ERP29, PRR14, RGS4, ZKSCAN7, GCLM, TTPAL, EFTUD2, SMO, LGR6, GGA2, AJAP1, SMOX, TRIM2, NUS1, TNFSF9, TNFRSF12A, CDC45,
SMC1A, VWCE, HBG1, LDHB, ZFP36L1, BIRC3, PARP4, CELF2, CPEB2, TLE6, TYMP, VSIG4, LZTS2, REEP5, SMARCC1, KCNA5, PARP3, CIRBP, EFNA1, KIF3A, TGFBR2, NR1I2, ALCAM, NEUROG1, MAP9,
NRF1, ABCG2, OTUB2, KLHDC7B, KLF6, NUMB, GIT1, GLI3, GRAMD1B, MAK16, RHOB, KRT17, VENTX, LILRB1, ORAI1, HTRA3, SLC1A2, CTNNB1, PAX7, SLC22A15, PKD2, EPHB2, MED23, FDPS, STK11,
PROX1, DHDDS, PLK4, CARD9, MCU, IL2RB, PEA15, SMARCA1, FGD4, TMED7, S100A3, MAT2B, NBAS, DBF4, LMO3, GTF2H3, THOC1, POU5F1B, HRG, RRAS, ZNF677, GRB2, CDH6, POLR1H, ETS1,
DAGLA, TNFSF13, FAT4, PTPRC, CTNND1, PRLR, TWSG1, FEN1, PRPF6, SPHK2, FOXO4, SUB1, TNFRSF25, SLC22A23, UQCRC2, SYK, EPHA7, INAVA, ATRX, FXYD3, RRBP1, SMAD1, UTP18, DTL, UBE3C,
EGFL7, FGFBP1, PTK7, SMAD4, SERPINA1, LPAR1, SHOC1, OTUD3, SMN2, MUC6, ALK, PTGER4, CIMAP3, CYP26A1, PLAC1, ABHD11, DNAJB4, CXXC5, TRIP10, RAP1B, TES, MUC4, HCFC1, COL10A1, OTUD7B,
MAPKAPK2, AMBRA1, RHOJ, ADAMTS18, LECT2, UHRF2, DCLK1, DYNLL1, GCNT3, IL17RA, IGF2BP1, NINL, CENPE, GAL3ST1, SMNDC1, BMPR2, UBR7, SRC, ATF4, USP17L2, MKNK1, ING5, UBD, FUT1, IQCB1,
TRPC7, SERPINB4, PRDX4, DHX33, MAP3K6, IER5, MKS1, GPER1, FRAT1, SLC2A1, USP7, LEP, LRRC8A, ZNF746, KCNJ5, NEU1, TKTL1, AGK, IQGAP3, SERPINH1, CLPTM1L, TCF7L1, RASAL2, ZNF350, BTN3A1,
CIMIP1, STK10, SACK1D, LOC102724971, SIRT6, TADA3, ING3, LYL1, CPNE3, FASN, GPC3, AKT2, RCE1, NRP2, RCN1, GSTM3, LPAR6, CCL7, SF3B1, PARG, PDZK1IP1, THBS2, SPRY4, RASSF4, YWHAE,
GDE1, TRAP, TAGLN, CDA, ARC, RRM2B, FGR, HDAC4, PTGDS, SOX2, LRP5, SLC25A5, NOX4, SFXN1, GPI, NPRL2, PTGER1, MTOR, NPM1, ATP4B, LMNB1, FOLR2, AHR, ZFP36, ALG3,
PCNA, CHM, RBBP9, NHEJ1, IL34, ITGB5, URGCP, COP1, CYP7A1, PDE5A, HDAC7, EHF, PTPN3, ADH1B, PRRX1, SNX9, C1QL4, NHLH1, MCM7, LSR, MAPK3, NPTX2, EIF3H, ALKBH5, MPG,
IGFBP1, CPEB4, MSC, UBE2V2, VEGFD, HEY1, OVOL2, PTPN14, CARD10, CDH10, SEZ6L, HKDC1, TCF7, PPP1R13L, CYP1A2, MT-ATP6, CREM, ITGB1, KRT76, FRAT2, AIF1, PPARGC1B, ETV2, PRMT5, SPC24,
PRPS2, FBXL5, ARHGAP35, ANOS1, KCNRG, FGD5, PELI1, CCND2, IRF7, NNMT, HBZ, VGLL3, ELOB, TGFBR1, DNAJA3, TRIM36, PEDS1, PRSS22, MLF1, CCAR1, DUSP5, CPXM2, CCL3, EPS8, PARP10,
MRGPRX1, FOXO1, BACH1, RBBP8, DDR2, TOMM20, RHBDF2, SKA3, TCIM, YTHDC1, LUM, TRIM62, BMP6, TMEM182, MINDY3, TBK1, FAM107A, NEFL, RASSF7, SPRY2, APCDD1, JPT2, GSTA4, ACTN4, DND1,
MEF2B, ASB4, LOC102724197, RAD51AP1, PLAAT4, BMP5, CHD4, TGM2, RBL2, COX7A2L, GIPC1, RHOBTB2, HERPUD1, WWOX, SCGB1D2, USP17L26, IFT88, UPK3A, FGF9, ATP5F1A, PSEN1, JUND, CD68, RAB5A, CDKN1B,
EAF2, CLCN3, IBSP, USP37, F2R, DESI2, CAVIN3, TGFA, SORBS2, C1GALT1, FBXW8, SACK1B, RUNX1T1, EDN1, MAP2K2, CAGE1, SIN3B, CTSB, E2F5, ACTB, CXCR3, ATP7A, DDX11, SESN2, NF1,
CD40, POU4F1, PIK3CA, MCPH1, KLKB1, DGCR8, RNF26, MRPL28, BRD7, PIM3, PIR, PRL, BYSL, SLC12A3, TDRD3, KDM6B, PPP2R5E, PIGT, GAB2, DUSP4, PLAC8, ATOH1, AMBP, PIKFYVE, CXCL14,
LMO2, ERN1, MDM2, CNTNAP1, GSTA1, FBXW11, TINAGL1, S100A11, FOXL1, CD276, RSPO2, RHNO1, ING4, COL17A1, DDT, PKP3, TTLL4, PRRT2, ILF2, FHL2, RND3, HJURP, UBIAD1, PCSK6, TRPM3,
DAPK2, IRGM, KIF26B, OVOL1, SELENOP, KLF10, NPAS2, PLA2G1B, CUL4A, LZTR1, CDH16, TRIM58, TTPA, ADAM17, CATSPERZ, BCL6, SST, GUCA2B, MEX3C, HMOX1, WTIP, MMD, PIK3R3, CYP24A1, EBNA1BP2,
UBC, ELN, LITAF, DLX3, PTTG1IP, LASP1, OSBPL8, CNDP2, ABCA12, PFN1, PSIP1, RIF1, C1QL3, CALM1, GDI2, RNF216, ZNF224, CASR, RSPO3, ADSS1, WWP1, PYDC1, MAL, SLC39A1, PSMB8,
GSDMD, PGPEP1, RPS3A, ARPC2, MCAM, EFNA2, GNAO1, XPR1, MT3, ITGAM, RARRES2, ROR2, RAD54B, ASXL3, GTF3A, ID4, USP14, FGFR1, P2RY2, CBLL1, CHORDC1, VEGFB, PSMD14, CHPT1, RPS7,
SLURP1, CYP4B1, HNRNPA1, ASAP1, ADAM8, GPRC5A, HMGA1, UPP1, TUBA1B, RXRA, CHRNA4, MPZ, GSPT1, XRCC5, HYCC1, DCTN3, TEAD1, DBI, HCLS1, RERE, SYTL2, AGER, SYMPK, PLAT, KRT7,
BMP4, HGFAC, RNF139, EIF3C, SP2, SACK1A, DDIT4, KCNH1, TIGAR, TP53AIP1, YAP1, HSP90AB1, KCNIP3, NOLC1, PES1, IL21, MAP3K3, GADD45B, TRIM17, VASN, AQP9, PIAS1, PPP1R13B, IL13, KDM3A,
ADH1C, SUPV3L1, TPPP2, FMR1, TG, ARF6, COG2, SETDB2, LAMTOR3, PARK7, PTH1R, MYEF2, CEP55, ZHX2, CCT3, FBLN1, ZCCHC13, PTPRU, RBBP4, CCL25, SLC25A21, POLR2A, DCTN6, TPI1, LEPR,
RWDD3, MTHFD2, FOXS1, CYP19A1, ADAMTS1, KDM5C, GPR151, DSPP, USP6NL, CYB5D2, MMP1, PHLDA1, KCTD11, MIF4GD, TRIM14, AHI1, TNFRSF1A, RARB, SLC2A4RG, KITLG, CHSY1, LIMD1, RIN2, CFAP52, ACADM,
IFI44, XPO1, MARK2, SMR3B, CRH, ATP6AP2, SRSF2, GPATCH2, CYGB, MYDGF, MID1, CCR7, TRIP12, POLL, RNF135, ARHGEF2, ADCY3, KLF2, PAK2, SMAGP, NTHL1, PTN, USF2, DNMT3L, ACACA,
IL4R, AURKB, NIN, BCL9L, NCOA6, DSP, RARG, FNDC3A, CSF2, DDX28, TOX, XRCC3, SERPINB5, C3, SGO1, ELK1, PMEL, NEDD4L, UTS2R, CASTOR1, ERCC3, SULF1, SKI, SMURF1, CRLS1,
MSH3, PRDM1, CKS2, IRF1, INSM1, PTK6, TMEM184C, USP4, NANOG, HLA-DMA, NR0B2, EEF1E1, BIRC2, YBEY, HSPB2, GHSR, NELFA, BHLHE40, GOPC, RNF5, LXN, ABI1, CX3CL1, SRPX, CYP17A1,
HACE1, ECRG4, PRSS16, CBLIF, NAT1, E2F3, BNC1, C19orf33, RNF113A, ADPRS, KAT6A, B3GALT1, SUCO, FLT4, RSL1D1, FOSL1, SELE, FN1, ESYT1, ASS1, MAGED4, PSORS1C2, VWA5A, ECT2, PLA2G5,
KLK3, ADAM10, MUC17, CACNA2D2, RPS6KA2, IGFBP3, NME2, LMTK2, RINT1, MAF, SOX10, TBXT, REG4, MGAT5, KDM1B, COX17, CWH43, YY1AP1, TGIF1, UFL1, DOC2A, SOD2, TRIM68, DDX43, ZNF652,
KLK4, TSC22D1, BAP1, TRIM47, ANXA8, CHAF1B, KLK14, FBN2, ATP4A, KLK10, LOXL2, NACC1, LATS1, UTF1, RAB17, PLA2G3, MMP26, EGLN1, MTNR1A, WSB1, GRK4, EFS, DLL1, GKN2, TRA2B,
GPR34, SMC3, MAP2K1, EEF2, AHNAK2, ITGAE, IRAK4, KCNE2, H4C4, TRIM23, PHF5A, CCNB2, CPB2, TGFB1I1, RFC3, MLH3, INTS6, PCNP, ZKSCAN3, SETD4, TRIM32, ST8SIA1, HHEX, GSE1, PIEZO1,
CDKN1C, NGF, SIRT2, TRIM8, TCEAL7, CHMP4C, BTF3, SF1, SNRNP70, SHARPIN, SCT, CCL19, VDAC1, FKBP14, BCAR1, WDHD1, KIF18A, FXN, CENPA, GRK2, IL6R, HYKK, FGFR3, HGF, GYPE,
CITED2, TAP1, NBN, INHA, AIP, STIM1, LGALS9, CHRNB3, CD44, SRPRB, ANKRD36B, POLH, SSX2B, DDX60, PSAT1, CMA1, FGF13, GJB4, HDAC9, NOS1AP, ANTXR1, NR2C2, SPAG9, DNMT3B, AMACR,
YEATS4, CTBP2, NFE2L1, MED1, TBL1X, SP1, PRKCI, STUB1, PDCD4, HOXD10, IHH, KCNK9, PAG1, CORT, ANKRD22, SAT1, ABCC2, ANAPC10, FGF10, KRIT1, PPP2R2A, PLA2G4A, RNF2, SLC39A4, ENPP3,
HOXC9, AK4, RAG1, S100A4, CADM1, DAB2IP, EXOC8, PIMREG, WNT2, ANO9, TUBG1, ADSL, CSNK2A2
